Organism: Homo sapiens
Source: Probes & Drugs

Targets (4):
- CYP2D6 (cytochrome P450 family 2 subfamily D member 6 (gene/pseudogene)): biochemical pActivity 4.75
- CYP3A4 (cytochrome P450 family 3 subfamily A member 4): biochemical pActivity 4.37
- GPR142 (G protein-coupled receptor 142): cellular pActivity 7.62
- KCNH2 (potassium voltage-gated channel subfamily H member 2): biochemical pActivity 5.35

Compound: PD192010
